Organism: Homo sapiens
Source: GenCC gene-disease validity submissions

Genes (1):
- TBX5 (T-box transcription factor 5): definitive (autosomal dominant, Ambry Genetics); definitive (autosomal dominant, ClinGen) PMID:8988165 PMID:10077612; strong (autosomal dominant, Labcorp Genetics (formerly Invitae)) PMID:16183809 PMID:16917909; supportive (autosomal dominant, Orphanet) PMID:20301290; 2 more

Disease: Holt-Oram syndrome
Identifier: MONDO:0007732
